# GO0005891 voltage gated calcium channel complex

Organism: Rattus norvegicus
Source: miEAA, miRWalk GO mature

microRNAs (1):
- rno-miR-328a-3p
